Organism: Homo sapiens
Source: DisGeNET, all sources
Class: Anatomical Abnormality

Score 0.1 to 0.3 (8):
ACTA1, CHN1, NEB, WFS1, WNT3, KLHL41, LMOD3, KLHL40

Score below 0.1, mostly text-mined (4):
DCN NR2F2 WT1 DSEL

Disease: Abnormality of the diaphragm
UMLS: C1848873
